Organism: Arabidopsis thaliana
Source: Gene Ontology annotations
Aspect: biological process
Evidence codes: ISS sequence or structural similarity

Genes annotated directly (1):
- SIR (sulfite reductase): involved in, ISS

GO term: sulfide oxidation
The chemical reactions and pathways resulting in the conversion of sufide to sulfite or sulfate.
Identifier: GO:0019418
Synonyms: hydrogen sulfide catabolic process; sulphide oxidation
Parent terms: is a sulfur compound metabolic process
